Organism: Sus scrofa
Source: Gene Ontology annotations
Aspect: biological process
Evidence codes: ISS sequence or structural similarity

Genes annotated directly (1):
- ACTA1 (actin alpha 1, skeletal muscle): involved in, ISS

GO term: mesenchyme migration
The process in which the population of cells that make up a mesenchyme undergo directed movement.
Identifier: GO:0090131
Parent terms: is a tissue migration; part of mesenchyme morphogenesis
